Organism: Candida tropicalis MYA-3404
Source: Gene Ontology annotations
Aspect: cellular component
Evidence codes: IEA electronic annotation

Genes annotated directly: located in, IEA (330):
CTRG_06250, HNM4, HGT16, CCH1, HSP30, CTRG_02628, CTRG_02741, RPS5, CTRG_04696, CTRG_02313, HNM1, ENA2, CTRG_01715, ITR1, CTRG_00430, XUT1, STE24, GSP1, SSO2, DCK1, CTRG_04031, CTRG_03526, CTRG_01742, CTRG_01910, CTRG_02616,
CTRG_04929, SLC1, SSA2, TRK1, ROA1, CTRG_05431, RAS2, CTRG_02506, NCR1, CTRG_00040, BIG1, HGT19, IMP1, HGT18, ALP1, STE2, PMT2, ADP1, PMC1, CDR2, MRS2, HGT14, SUL2, CTRG_05655, PXA1,
SEC20, PMR1, CTRG_00860, SSH1, TLG2, CTRG_02336, COX15, CTRG_04526, NUC2, CTRG_02610, FTR2, AUR1, DPP3, CTRG_05824, HGT7, CTRG_03417, HNM3, FCY23, CTRG_00523, GDT1, CTRG_04646, MDR1, PMT6, RIP1, CTRG_00986,
URA1, CTRG_03589, CTRG_03659, CTRG_04387, CTRG_03245, CTRG_05662, CTRG_03602, DAP2, CTRG_04055, CTRG_00090, CTRG_05003, TOK1, PHB2, CTRG_01849, CRP1, CTRG_03683, CTRG_02150, CTRG_00558, KTR2, SAP9, HGT9, CTRG_02606, CTRG_05693, NDH51, PHO91,
CTRG_00741, SEC61, ALR1, SMF3, SNQ2, EFT2, MNR2, DUR4, CTRG_05781, ENO1, CDS1, CTRG_00234, MNT2, TOA2, OLE1, PXA2, RPL4B, CTRG_05872, CTRG_01411, CTRG_02400, CTRG_00870, HSP31, CTRG_01134, AXL2, CTRG_06212,
GNP1, CTRG_03019, GSL2, AGP3, FCY24, CTRG_00456, CTRG_05269, CTRG_01143, CTRG_03413, CHO1, CTRG_03955, TIP1, POR1, SHY1, CTRG_02046, ATP2, DFI1, STT3, CTRG_01121, CPH2, CTRG_01920, MEP1, CTRG_02431, CHK1, GAP2,
DUR3, FTH1, CTRG_01353, CDR4, CTRG_05160, CWH8, HGT3, CTRG_00874, GSL1, CTRG_04987, FCY2, VAM3, ZRT1, CTRG_04694, CAN1, CTRG_04361, CTRG_05967, ERG11, PHM7, DAL4, ATO10, SLN1, CTRG_03403, RPL16A, ERG4,
CTRG_05951, HXT5, CTRG_05615, RHO3, CCC2, CTRG_00674, GAP6, CTRG_02462, CTRG_04169, MNT1, HGT17, TRP5, QCR2, CTRG_00051, CTRG_05626, RSR1, CTRG_01205, ZRT2, CTRG_05148, SSY1, CTRG_02576, CSP37, ERG24, HGT20, CAN2,
KTR4, CTRG_02833, NUO2, CTRG_01648, CTRG_04303, CTRG_03920, CTRG_01144, RHB1, CTRG_00286, PEP12, CTRG_02526, CTRG_03573, HGT4, DPP2, LYP1, CTRG_05689, ARR3, FCY21, ALO1, HSP90, GPT1, CNH1, PMT4, CTRG_05138, CTRG_06235,
CNT, GAP5, CTRG_03663, FRP3, CTRG_02490, CTRG_06081, IMP2, HGT12, MUP1, CDC50, CTRG_03544, MNT3, CTRG_01440, CTRG_01352, GIT1, PMT5, RER2, CTRG_06100, CTRG_04440, GPI19, CTRG_02222, RAC1, VTI1, CTRG_02514, CTRG_01165,
CTRG_05498, MNS1, CTRG_05453, SCS7, ATP5, CTRG_06205, CTRG_00956, GAP1, EMP46, STE13, CTRG_01741, CTRG_04991, TPO5, NIK1, CTRG_06184, GEF2, CTRG_02835, ALI1, CTRG_03763, FTR1, CTRG_02865, HAK1, UGA6, CTRG_01380, USO1,
PET9, CTRG_02643, CTRG_02837, AFG3, CTRG_01398, CTRG_06249, CTRG_01263, OLE2, IPT1, SPO75, TPO4, CTRG_04037, CTRG_05753, JEN1, MEP2, PHO84, MNN26, CTRG_01848, RAS1, CAN3, CTRG_00638, CTRG_04256, LEM3, CTRG_03572, HGT2,
UGA4, MSS4, CTRG_04845, PHO89, AAP1, HGT10, SLP2, CTRG_06098, SEC34, CTRG_00868, CTRG_00959, CTRG_06213, CTRG_06084, GAP4, ATO7, CTRG_03676, CTRG_00328, CTRG_04284, SPT23, CTRG_05438, CTRG_01125, CTRG_01679, PMT1, LMO1, HIP1,
CTRG_02613, CTRG_04661, PHO87, CDC42, PMA1

Further genes annotated to more specific terms (297):
YHM2 COX9 SNL1 CTRG_05659 FESUR1 STE18 PST1 CTRG_03591 RET2 VMA10 NCE102 SEC27 CTRG_04475 ATP1 TOM40 COX11 ALG6 CCC1 CHC1 GGA2 CYT1 CSH3 CTRG_05790 CTRG_03204 CTRG_03680
APL2 CUP5 CHO2 CTRG_05812 SLK19 TPO3 CAG1 ATP3 HSP70 CTRG_04668 RHD3 CTRG_05775 ERG1 SEC21 CTRG_04392 CTRG_05713 CEF3 POM152 CTRG_02561 CTRG_05081 ERG9 SIT1 RCT1 GDA1 ELF1
MIR1 FET33 SSC1 CTRG_03037 CTRG_05434 CTRG_03760 SEC26 CTRG_03777 CTRG_05336 SUR7 CTRG_00002 COX6 CTRG_00119 VPS17 VMA5 CTRG_03021 CTRG_01979 CTRG_01819 BCY1 PGK1 CTRG_02830 SNF7 CTRG_00131 CTRG_02997 ALG8
PHR1 QCR8 CTRG_04568 SSB1 CTRG_01541 PDC11 CBR1 UGP1 SAP10 TOM7 COX13 TOM20 COX8 CTRG_04098 PGA4 TFP1 CTRG_01690 CTRG_05077 NDE1 SSR1 SRP101 ERG6 VPS41 CTRG_02603 CTRG_03467
PST2 DFG16 CTRG_00357 CTRG_02946 CTRG_00444 QCR9 CDC48 CTRG_04948 CTRG_04985 PFY1 TOM22 YPT72 BMH1 CTRG_04730 ADH1 SEC24 QDR1 CTRG_02351 RHO1 ATP19 CTRG_04581 SAM37 YCK2 RSP5 SCO1
YDJ1 GWT1 MIM1 SEC4 FBA1 YPT1 VMA7 EMP24 SPC2 FIG1 IFF11 ECM331 FMP45 SFC1 ERV25 TPK2 PAM17 CTRG_03194 CTRG_00088 UTR2 CTRG_01139 APM1 CTRG_02995 CTRG_05464 CTP1
PGA53 MCI4 CDC19 CTRG_04295 SAM50 CTRG_04314 TIM50 CTRG_01589 CTRG_05792 QDR2 COX4 ERV29 CTR1 YCP4 MTS1 EXG2 TIM23 CTRG_04019 CTRG_00479 CTRG_05324 ATP20 WH11 CTRG_05064 RCH1 CTRG_05230
CTRG_04345 AGC1 VMA11 CTRG_03909 ATP17 CTRG_04000 SPC3 CTRG_02996 CTRG_03082 INP51 STT4 CTRG_01110 CTRG_04402 CTRG_03104 PEX1 CTRG_02664 SAM2 APL4 RTA3 SAM51 VMA4 TIM21 LSP1 CTRG_02389 CTRG_01189
VMA2 RTA2 CTRG_01377 MDM34 PGA52 ERG251 OST1 MRS7 VAN1 CTRG_03550 CRH11 CTRG_00572 CTRG_05485 CTRG_04406 QCR7 CTRG_05027 CTRG_01092 MCD4 CTRG_05082 CTRG_02141 TDH3 RBT5 ERO1 CTRG_01700 CTRG_04446
CTRG_00805 CTRG_02848 CTRG_00918 SEC62 CTRG_04139 CTRG_00372 CTRG_02122 ERG5 CTRG_00757 CTRG_00947 CTRG_05556 DFG5 SAC1 STV1 CTRG_01390 MRS4 CTRG_01393 CTRG_04016 CTRG_04928 VPH1 HMX1 APM4 TKL1 COX7 PHR2
CTRG_00151 VMA13 PEP8 ABG1 TIM22 DPM1 CLC1 BNA4 ERG3 TOM70 CTRG_04572 RAX2 JEN2 PET100 YHM1 CTRG_03603 TIM17 TIM44 PEX14 PLB3 CTRG_05860 CTRG_05471 CTRG_02372 GPR1 YVC1
CTRG_04330 APS3 PHO88 SEC23 TNA1 HMG1 CTRG_04772 CTRG_01160 MDL2 CTRG_00428 UBI4 ATP7 CRC1 NGT1 CTRG_01120 AOX2 WBP1 ATP4 RIM2 COX5 CTRG_02439 CTRG_00745

GO term: membrane
A lipid bilayer along with all the proteins and protein complexes embedded in it and attached to it.
Identifier: GO:0016020
Parent terms: is a cellular anatomical structure
Child terms with annotated genes: plasma membrane (280); clathrin-coated pit (3); outer membrane (15); extrinsic component of membrane (3); organelle membrane (85); nuclear outer membrane-endoplasmic reticulum membrane network (20); coated membrane (28); side of membrane (4); plasma membrane region (4); membrane protein complex (67); membrane microdomain (9)
